Gene set: MP:0011495 abnormal head shape
Species: Mus musculus
Database: Enrichr library MGI Mammalian Phenotype 2017
Set type: genes associated with a phenotype

Genes (30):
- Apaf1 (apoptotic peptidase activating factor 1)
- Bpnt2 (3'(2'), 5'-bisphosphate nucleotidase 2)
- Braf (B-Raf proto-oncogene, serine/threonine kinase)
- Col2a1 (collagen, type II, alpha 1)
- Csnk2a1 (casein kinase 2, alpha 1 polypeptide)
- Ctnnb1 (catenin beta 1)
- Disp1 (dispatched RND transporter family member 1)
- Ednra (endothelin receptor type A)
- Fgfr2 (fibroblast growth factor receptor 2)
- Fgfr3 (fibroblast growth factor receptor 3)
- Gli2 (GLI-Kruppel family member GLI2)
- Jmjd6 (jumonji domain containing 6)
- Kif1b (kinesin family member 1B)
- Lrp6 (low density lipoprotein receptor-related protein 6)
- Mboat7 (membrane bound O-acyltransferase domain containing 7)
- Atr (ataxia telangiectasia and Rad3 related)
- Mthfd1l (methylenetetrahydrofolate dehydrogenase (NADP+ dependent) 1-like)
- Nfia (nuclear factor I/A)
- Npr2 (natriuretic peptide receptor 2)
- Nxn (nucleoredoxin)
- Pcnt (pericentrin (kendrin))
- Pgap1 (post-GPI attachment to proteins 1)
- Pomk (protein-O-mannose kinase)
- Prkra (protein kinase, interferon inducible double stranded RNA dependent activator)
- Sox9 (SRY (sex determining region Y)-box 9)
- Src (src proto-oncogene, non-receptor tyrosine kinase)
- Sufu (SUFU negative regulator of hedgehog signaling)
- Tmem132a (transmembrane protein 132A)
- Ulk4 (unc-51-like kinase 4)
- Vcl (vinculin)
